Organism: Homo sapiens
Source: Harmonizome dataset GeneSigDB Published Gene Signatures
Set type: PubMedID
Association: gene-PubMedID associations by PubMedID of publication reporting gene signature
Measurement: association by data aggregation

Genes (25):
CDC14A, CEP89, CTNS, DERL1, FAM114A2, GPR22, GRHL2, KIAA1549, LAMA3, MFSD6, NFE2L1, P2RX1, PEX19, PITPNA, PPP2CA, PRKACA, PSMD11, SENP7, SENP8, SLC30A6, SLC35A4, STX1A, SYNCRIP, WEE1, ZNF146

Gene set: 19755993-Table4
Study: PMID:19755993
Link: http://genesigdb.org/genesigdb/signaturedetail.jsp?signatureId=19755993-Table4
